Organism: Homo sapiens
Source: MSigDB 2026.2.Hs, GO molecular function

Members (132):
- ADCYAP1 (adenylate cyclase activating polypeptide 1)
- ADIPOQ (adiponectin, C1Q and collagen domain containing)
- ADM (adrenomedullin)
- ADM2 (adrenomedullin 2)
- ADM5 (adrenomedullin 5 (putative))
- AGRP (agouti related neuropeptide)
- AGT (angiotensinogen)
- AMH (anti-Mullerian hormone)
- ANGPTL8 (angiopoietin like 8)
- APELA (apelin receptor early endogenous ligand)
- APLN (apelin)
- ASIP (agouti signaling protein)
- AVP (arginine vasopressin)
- BGLAP (bone gamma-carboxyglutamate protein)
- BMP10 (bone morphogenetic protein 10)
- C1QTNF12 (C1q and TNF related 12)
- C1QTNF9 (C1q and TNF related 9)
- C1QTNF9B (C1q and TNF related 9B)
- CALCA (calcitonin related polypeptide alpha)
- CALCB (calcitonin related polypeptide beta)
- CARTPT (CART prepropeptide)
- CCK (cholecystokinin)
- CCL25 (C-C motif chemokine ligand 25)
- CCN3 (cellular communication network factor 3)
- CGA (glycoprotein hormones, alpha polypeptide)
- CGB1 (chorionic gonadotropin subunit beta 1)
- CGB2 (chorionic gonadotropin subunit beta 2)
- CGB3 (chorionic gonadotropin subunit beta 3)
- CGB7 (chorionic gonadotropin subunit beta 7)
- CHGB (chromogranin B)
- CHLSN (cholesin)
- CORT (cortistatin)
- CRH (corticotropin releasing hormone)
- CSH1 (chorionic somatomammotropin hormone 1)
- CSH2 (chorionic somatomammotropin hormone 2)
- CSHL1 (chorionic somatomammotropin hormone like 1)
- ECRG4 (ECRG4 augurin precursor)
- EDN1 (endothelin 1)
- EDN2 (endothelin 2)
- EDN3 (endothelin 3)
- ENHO (energy homeostasis associated)
- EPO (erythropoietin)
- ERFE (erythroferrone)
- FBN1 (fibrillin 1)
- FBN2 (fibrillin 2)
- FBN3 (fibrillin 3)
- FSHB (follicle stimulating hormone subunit beta)
- GAL (galanin and GMAP prepropeptide)
- GALP (galanin like peptide)
- GAST (gastrin)
- GCG (glucagon)
- GDF15 (growth differentiation factor 15)
- GH1 (growth hormone 1)
- GH2 (growth hormone 2)
- GHRH (growth hormone releasing hormone)
- GHRL (ghrelin and obestatin prepropeptide)
- GIP (gastric inhibitory polypeptide)
- GNRH1 (gonadotropin releasing hormone 1)
- GNRH2 (gonadotropin releasing hormone 2)
- GPHA2 (glycoprotein hormone subunit alpha 2)
- GPHB5 (glycoprotein hormone subunit beta 5)
- GRP (gastrin releasing peptide)
- GUCA2A (guanylate cyclase activator 2A)
- HAMP (hepcidin antimicrobial peptide)
- HCRT (hypocretin neuropeptide precursor)
- IAPP (islet amyloid polypeptide)
- IGF1 (insulin like growth factor 1)
- IGF2 (insulin like growth factor 2)
- INHA (inhibin subunit alpha)
- INHBA (inhibin subunit beta A)
- INHBB (inhibin subunit beta B)
- INHBC (inhibin subunit beta C)
- INHBE (inhibin subunit beta E)
- INS (insulin)
- INS-IGF2 (INS-IGF2 readthrough)
- INSL3 (insulin like 3)
- INSL4 (insulin like 4)
- INSL5 (insulin like 5)
- INSL6 (insulin like 6)
- KNG1 (kininogen 1)
- LEP (leptin)
- LHB (luteinizing hormone subunit beta)
- METRN (meteorin, glial cell differentiation regulator)
- METRNL (meteorin like, glial cell differentiation regulator)
- MLN (motilin)
- NMB (neuromedin B)
- NPFF (neuropeptide FF-amide peptide precursor)
- NPPA (natriuretic peptide A)
- NPPB (natriuretic peptide B)
- NPPC (natriuretic peptide C)
- NPY (neuropeptide Y)
- NTS (neurotensin)
- OSTN (osteocrin)
- OXT (oxytocin/neurophysin I prepropeptide)
- PENK (proenkephalin)
- PMCH (pro-melanin concentrating hormone)
- PMCHL2 (pro-melanin concentrating hormone like 2 (pseudogene))
- PNOC (prepronociceptin)
- POMC (proopiomelanocortin)
- PPY (pancreatic polypeptide)
- PRL (prolactin)
- PRLH (prolactin releasing hormone)
- PTH (parathyroid hormone)
- PTHLH (parathyroid hormone like hormone)
- PYY (peptide YY)
- PYY3 (peptide YY 3 (pseudogene))
- QRFP (pyroglutamylated RFamide peptide)
- REG1A (regenerating family member 1 alpha)
- REG1B (regenerating family member 1 beta)
- REG3A (regenerating family member 3 alpha)
- REG3G (regenerating family member 3 gamma)
- RETN (resistin)
- RETNLB (resistin like beta)
- RLN1 (relaxin 1)
- RLN2 (relaxin 2)
- RLN3 (relaxin 3)
- SCT (secretin)
- SPX (spexin hormone)
- SST (somatostatin)
- STC1 (stanniocalcin 1)
- STC2 (stanniocalcin 2)
- TAC1 (tachykinin precursor 1)
- THPO (thrombopoietin)
- TOR2A (torsin family 2 member A)
- TRH (thyrotropin releasing hormone)
- TSHB (thyroid stimulating hormone subunit beta)
- UCN (urocortin)
- UCN2 (urocortin 2)
- UCN3 (urocortin 3)
- UTS2 (urotensin 2)
- VGF (VGF nerve growth factor inducible)
- VIP (vasoactive intestinal peptide)

Gene set: GOMF_HORMONE_ACTIVITY
hormone activity
Exact source: GO:0005179
